GO term: regulation of lymphocyte mediated immunity
Species: Homo sapiens
Database: Gene Ontology annotations
Description: Any process that modulates the frequency, rate, or extent of lymphocyte mediated immunity.
Identifier: GO:0002706
Parent terms: is a regulation of leukocyte mediated immunity
Regulates: regulates lymphocyte mediated immunity
Child terms with annotated genes: negative regulation of lymphocyte mediated immunity (58); positive regulation of lymphocyte mediated immunity (108); regulation of T cell mediated immunity (101); regulation of B cell mediated immunity (39); regulation of natural killer cell mediated immunity (54)
Aspect: biological process
Evidence codes: IEA electronic annotation

Genes annotated directly (1):
- CD55 (CD55 molecule (Cromer blood group)): involved in, IEA

Further genes annotated to more specific terms (168):
AGER, AHR, AP1G1, ARG1, ARID5A, ARRB2, AZGP1, B2M, BTK, BTLA, C4BPA, C4BPB, CADM1, CALHM6, CCR2, CD160, CD1A, CD1B, CD1C, CD1D, CD1E, CD226, CD274, CD46, CD7,
CD80, CD81, CEACAM1, CLC, CLCF1, CLEC12B, CLNK, CR1, CR1L, CR2, CRK, CRTAM, CYRIB, DENND1B, FADD, FBXO38, FCGR2B, FOXJ1, FOXP3, FUT7, FZD5, GRB2, HAVCR2, HFE, HLA-A,
HLA-B, HLA-C, HLA-DRA, HLA-DRB1, HLA-DRB3, HLA-E, HLA-F, HLA-G, HLA-H, HMCES, HMGB1, HSPD1, IFNA2, IFNB1, IL10, IL12A, IL12B, IL12RB1, IL18, IL18R1, IL1B, IL1R1, IL21, IL23A, IL23R,
IL4, IL40, IL4I1, IL6, INPP5D, KIR2DL4, KLHL22, KLRB1, KLRC1, KLRC2, KLRC3, KLRC4, KLRD1, KLRK1, KMT5B, KMT5C, LAG3, LAMP1, LEP, LGALS9, LILRB1, LILRB4, MAD2L2, MALT1, MAP3K7,
MAPK3, MICA, MLH1, MR1, MSH2, NCKAP1L, NCR1, NCR3, NECTIN2, NECTIN4, NLRP3, NMU, PARP3, PAXIP1, PDCD1, PIK3C3, PIK3R6, PMS2, PRKAA1, PRKCZ, PTPRC, PVR, RAET1E, RAET1G, RAET1L,
RASGRP1, RASGRP4, RIF1, RIPK3, RSAD2, SECTM1, SERPINB4, SERPINB9, SH2D1B, SHLD1, SHLD2, SHLD3, SLAMF1, SLAMF6, SLC15A4, SLC22A13, SMAD7, STX7, SUPT6H, SUSD4, TBX21, TFRC, TGFB1, TIGIT, TNFRSF14,
TNFRSF1B, TNFSF13, TNFSF4, TP53BP1, TRAF2, TRAF6, TREM2, TRPM4, UFL1, ULBP1, ULBP2, ULBP3, USP5, WAS, XCL1, YWHAG, ZBTB1, ZP3
